Organism: Homo sapiens
Source: Enrichr library Elsevier Pathway Collection
Set type: genes taking part in a curated pathway
Resource: http://www.transgene.ru/disease-pathways/

Genes (181):
ABL1, ACVR2B, ADARB1, ADCYAP1, ADORA2A, AGER, AGT, AKT1, ALS2, ANG, ANK2, APLN, APOE, APP, ARHGEF7, ASIC1, ATXN2, AVP, BAX, BCL2, BCL2L1, BCL2L11, BDNF, C9orf72, CALB1,
CASP1, CASP3, CASP4, CASP9, CCK, CCL2, CCS, CD44, CDK5, CHMP2A, CHMP2B, CNTF, CREBBP, CRYAB, CSF2, CSPG4, CST3, CTSB, CX3CR1, CYBB, CYCS, DBR1, DCTN1, DDIT3, E2F1,
EGLN2, EPO, FAS, FGF1, FOLH1, FUS, GAP43, GDNF, GHRL, GPNMB, GRIA2, GRIK3, GRM5, GRN, GSK3B, GSR, GSTO1, HDAC6, HECW1, HFE, HGF, HIF1A, HMGB1, HNRNPA1, HSPA1A,
HSPA5, IGF1, IGF1R, IL1B, IL3, IL6, JUN, KDR, KEAP1, KIF1A, KIF1B, KIFAP3, KL, KLC1, LGALS1, LGALS3, LMAN1, LOX, LRRK2, MAOB, MAP2, MAP3K5, MAPK14, MAPKAP1, MIR206,
MMP9, MT3, MTHFR, MTNR1A, MYD88, NCAM1, NEFH, NEFL, NEFM, NFE2L2, NGFR, NOS1, NOS2, NPLOC4, NRG1, NTF3, OPTN, P2RX7, P4HB, PAWR, PFN1, PKN1, PLAU, PON1, PPARGC1A,
PROC, PRPH, PTGER2, PTGES, PTGFR, PTGS2, PVALB, RB1, RNASE2, RNF19A, RTN4, S100A8, S100B, SCG5, SETX, SIGMAR1, SIRT1, SLC12A5, SLC1A2, SLC1A3, SLC6A6, SMN1, SMN2, SNCA, SOD1,
SORT1, SPG11, SPP1, SRR, STRADB, TAC1, TACR1, TAF15, TARDBP, TGFB1, TIMP3, TLR2, TLR4, TNF, TP53, TPT1, TRH, TRPM2, TXN, TXNRD1, UBQLN1, UBQLN2, UCHL1, VAPB, VCP,
VEGFA, VEGFB, VGF, VIM, XBP1, XIAP

Gene set: Proteins Involved in Amyotrophic Lateral Sclerosis
